Organism: Homo sapiens
Source: Enrichr library COMPARTMENTS Curated 2025
Set type: proteins located in a subcellular compartment
Resource: https://compartments.jensenlab.org/Search

Genes (297):
ANO1, SLC14A2, LNX1, DYNC2LI1, DPP4, MTDH, DUOX2, EPB41L4B, SLC6A19, SLC12A2, NF2, PARD6G, CNTFR, TMEM114, SLC7A5, MPP3, SLC34A3, MUC1, UPK2, AMN, CEACAM1, DUOX1, SLC7A9, LCT, ABCC11,
PKHD1, CRB2, PFKM, DUOXA2, SLC4A2, CDH2, SLC47A1, SLC34A2, NHERF2, SLC5A8, MUC13, ATP6V1B2, TEK, SHROOM4, NEDD4L, SLC22A2, CRB3, SHANK2, AQP5, ARHGEF18, OCEL1, CBLIF, PROM1, PTCH1, SLC4A10,
GPIHBP1, TNIK, ABCC4, MGAM, C5AR2, SCNN1B, TF, CFAP126, SLC39A6, RAB17, GP2, C5AR1, CYP4F2, SLC12A1, FXYD1, SLC16A8, ATP1B3, USH1C, ABCC1, SHROOM2, AQP6, SLC16A2, RAB27A, ATP1B2, EZR,
PARD6A, INSC, CA2, AQP8, CEACAM7, KCNMA1, PLET1, CLCN5, ADCY8, SLC10A2, KNCN, EPCAM, PLPP1, SLC11A2, SLC31A1, ABCB5, CAV1, SLC38A1, SAPCD2, SIPA1L3, SLC30A5, FRMD1, NAALADL1, CRIPTO, SLC29A2,
ABCB4, SLC15A1, SLC2A5, TCIRG1, RDX, CYP4F12, SLC39A8, IL10RA, SLC6A20, STK26, SLC6A14, PTH1R, SLC9A8, ATP12A, GJA1, SLC34A1, PARD3B, SHROOM3, AGER, SLC26A11, CDHR5, NRG1, SLC39A10, RHCG, CYP4A11,
CYBRD1, MYO5B, SLC29A4, HAX1, OSMR, SLC5A12, CD34, SLC43A1, TRPV5, SLC6A6, PROM2, SLC4A11, SLC1A1, ABCB11, SLC23A1, RAB27B, TIRAP, FRMPD2, ABCC5, ATP6V0A4, MUC17, AKR1A1, PTPRU, SLC4A5, DSTYK,
ADAM17, ATP6V1E1, PDGFRB, CUBN, STX3, KCTD11, NHERF1, IL6R, VANGL2, ABCG8, DLL1, SLC4A7, ATP1A4, CA4, SLC39A14, SLC7A1, SCNN1D, P2RX2, TMEM235, SLC19A1, CRB1, ANXA13, LRP2, ABCG2, PMEL,
SLC20A2, IQGAP1, DPEP1, PDZK1, PODXL, IFIT5, SLC22A11, KCNE1, SLC22A12, FRMD6, CEACAM5, SLC39A4, ZMYND10, PARD6B, ABCC2, NHS, SLCO1A2, GPR143, SLC22A1, SLC15A2, MSN, MAL2, SLC22A13, SLC3A2, MINDY4,
SLCO2B1, SLC6A9, VCAM1, SLC22A7, SLC6A18, HFE, ATP8B1, SLC6A8, SLC24A4, ATP6V0D2, AHCYL1, JAG1, SHROOM1, ACE2, LMO7, SLC29A1, BST2, PRKCSH, SLC9A3, SLC26A6, SPEF1, HYAL2, LDLR, SLC17A2, THY1,
SLC5A1, SLC46A1, SLC26A9, SLC2A2, AQP2, ABCB1, SLC7A8, ENPEP, NHERF4, SLC2A1, UMOD, SLC22A3, SLC67A1, USH2A, PARD3, SLC38A3, SLC22A4, PTEN, SLC5A2, ANXA1, SLC13A2, SLC2A13, ATP1B1, MYO7B, SLC28A1,
TCHP, CFTR, CDHR2, TRPM6, SVBP, SLC17A3, AKAP7, RAPGEF2, TJP1, EMP2, SLC12A3, CD44, SCNN1A, CEACAM6, PTPRQ, SLC5A6, KIAA1614, DRAM2, SLC17A1, SCNN1G, CLIC4, LRRC15, SLC44A4, SLC16A3, KCNC2,
ABCG5, SLC17A4, ADGRG2, FOLR2, OCLN, SLC16A1, PATJ, PDPN, SLC22A5, RAPGEF6, TLR9, NOTCH1, ITPR3, AQP10, MARVELD2, SLC26A4, SLC26A7, VASH1, ATP6V1B1, MIPEP, PALS1, SLC22A8

Gene set: APICAL PART OF CELL
